microRNA set: CTD-2544N14.3
Species: Homo sapiens
Database: miEAA, NPInter mature

microRNAs (2):
hsa-miR-202-3p hsa-miR-384
